microRNA set: RP11-307C12.11
Species: Homo sapiens
Database: miEAA, NPInter mature

microRNAs (16):
- hsa-miR-130a-3p
- hsa-miR-216a-3p
- hsa-miR-23a-3p
- hsa-miR-23b-3p
- hsa-miR-23c
- hsa-miR-27b-3p
- hsa-miR-330-3p
- hsa-miR-335-3p
- hsa-miR-34a-3p
- hsa-miR-34c-5p
- hsa-miR-3681-3p
- hsa-miR-449a
- hsa-miR-449b-3p
- hsa-miR-4500
- hsa-miR-665
- hsa-miR-758-3p
